Organism: Homo sapiens
Source: DSigDB
Evidence: PubChem bioassay activity

Targets (1):
- DRD3 (dopamine receptor D3)

Compound: 1-Piperidinylethyl-1H-indole-3-carboxylate hydrochloride
